Compound: PD179280
Species: Homo sapiens
Database: Probes & Drugs

Targets (14):
- CHRNA7 (cholinergic receptor nicotinic alpha 7 subunit): biochemical pActivity 6.63
- CHRNA6 (cholinergic receptor nicotinic alpha 6 subunit): biochemical pActivity 6.63
- CHRNA4 (cholinergic receptor nicotinic alpha 4 subunit): biochemical pActivity 6.63
- CHRNA2 (cholinergic receptor nicotinic alpha 2 subunit): biochemical pActivity 6.63
- CHRNA3 (cholinergic receptor nicotinic alpha 3 subunit): biochemical pActivity 6.63
- SLC18A2 (solute carrier family 18 member A2): biochemical pActivity 5.51
- CHRNA10 (cholinergic receptor nicotinic alpha 10 subunit): biochemical pActivity 6.63
- SLC6A3 (solute carrier family 6 member 3): biochemical pActivity 5.86
- CHRNB3 (cholinergic receptor nicotinic beta 3 subunit): biochemical pActivity 6.63
- SLC6A4 (solute carrier family 6 member 4): biochemical pActivity 5.37
- CHRNA5 (cholinergic receptor nicotinic alpha 5 subunit): biochemical pActivity 6.63
- CHRNA9 (cholinergic receptor nicotinic alpha 9 subunit): biochemical pActivity 6.63
- CHRNB2 (cholinergic receptor nicotinic beta 2 subunit): biochemical pActivity 6.63
- CHRNB4 (cholinergic receptor nicotinic beta 4 subunit): biochemical pActivity 6.63
